Organism: Homo sapiens
Source: Enrichr library PheWeb 2019
Set type: genes mapped to variants associated with a trait
Resource: http://pheweb.sph.umich.edu/

Genes (18):
NCAM2 IRX5 SH3BP4 BMPR1B MICAL3 TYRP1 FGF14 AL117190.3 SRGAP3 AGAP1 RP11-62N21.1 KLRB1 AKAIN1 ADARB2 QTMAN CLEC2D LARGE1 DSCAML1

Set: Conjunctivitis, infectious
